Compound: Calcitonin
Organism: Homo sapiens
Source: Probes & Drugs

Targets (4):
- RAMP3 (receptor activity modifying protein 3): agonist; biochemical pActivity 9.3
- RAMP2 (receptor activity modifying protein 2): agonist; biochemical pActivity 11.4
- RAMP1 (receptor activity modifying protein 1): agonist; biochemical pActivity 10.1
- CALCR (calcitonin receptor): agonist; biochemical pActivity 11.4
